Organism: Caenorhabditis elegans
Source: Gene Ontology annotations
Aspect: molecular function
Evidence codes: IBA biological aspect of ancestor; IDA direct assay

Genes annotated directly (1):
- snf-11 (Transporter): enables, IDA PMID:16641366; IBA

Genes annotated directly: enables, IBA (6):
- F56F4.3 (Sodium-dependent dopamine transporter)
- snf-2 (Transporter)
- snf-3 (Sodium- and chloride-dependent betaine transporter)
- snf-5 (Sodium-dependent transporter snf-5)
- snf-7 (Transporter)
- snf-9 (Sodium-dependent nutrient amino acid transporter 1)

GO term: gamma-aminobutyric acid:sodium:chloride symporter activity
Enables the transfer of a solute or solutes from one side of a membrane to the other according to the reaction: gamma-aminobutyric acid(out) + Na+(out) + Cl-(out) = gamma-aminobutyric acid(in) + Na+(in) + Cl(in).
Identifier: GO:0005332
Synonyms: 4-aminobutanoate:sodium symporter activity; 4-aminobutyrate:sodium symporter activity; betaine/GABA:sodium symporter activity; GABA:sodium symporter activity; gamma-aminobutyric acid:sodium symporter activity
Parent terms: is a amino acid:sodium symporter activity; is a organic acid:sodium symporter activity; is a gamma-aminobutyric acid transmembrane transporter activity; is a secondary active monocarboxylate transmembrane transporter activity; is a sodium:chloride symporter activity
